Organism: Sus scrofa
Source: Gene Ontology annotations
Aspect: molecular function
Evidence codes: IEA electronic annotation

Genes annotated directly (1):
- TBXA2R: enables, IEA

GO term: thromboxane receptor activity
Combining with a thromboxane (TXA) to initiate a change in cell activity.
Identifier: GO:0004960
Synonyms: TXA receptor activity
Parent terms: is a prostanoid receptor activity
Child terms with annotated genes: thromboxane A2 receptor activity (1)
